Gene list: HCE-4
Species: Homo sapiens
Database: Enrichr library DepMap WG CRISPR Screens Sanger CellLines 2019
Set type: genes whose CRISPR knockout reduces the fitness of a cancer cell line
Resource: https://depmap.org/

Genes (303):
BIRC3, TADA2A, LLPH, ACAP2, RFC1, CYSLTR2, HOOK1, NHLRC3, COX19, NOP53, ABCD3, FXN, TFAM, TIMM23, BARD1, ORC3, SLC25A40, FAR2, CNTNAP3B, SRPRB, PDSS1, ADAM21, HEPN1, NASP, TCEAL4,
GOLT1B, PRR16, MRPL4, KRTAP5-3, PGM2L1, CCAR1, CD4, ALG13, ARL8B, CACNG6, MATR3, SKAP2, CCDC179, COQ4, IL18, GTF2H4, KLF16, NOC4L, IFNA4, BTF3, RRAGA, SEC62, EXTL2, PPP2R3C, UBE2N,
DIS3L2, NCK1, COX6C, TNP1, NOP9, PFN1, ELOVL4, DNMT1, PDCL2, CTDNEP1, SNAP23, PRKRA, ZNF705G, MYH9, SPTLC1, VRK1, NIT2, DENND1C, TRIM48, ATAD5, ZBTB41, NDUFB5, NMT1, CLASRP, IL23A,
LAGE3, CMC2, MRPL18, ARHGAP11A, CARS2, UBE2H, PCDH11X, PPP3CB, KHSRP, SPINK14, EXOSC1, CRISP1, ABCA6, DIS3, ZC3H18, LMAN2L, MRPS5, KLRC4, BAK1, PRAMEF11, BORA, MMGT1, CERS5, FTSJ3, ANKRD23,
PIGW, ARHGAP19, POC1B-GALNT4, THG1L, BECN1, KDM2A, ATP5PB, PRKAG1, DENND10, KIF20A, ARHGEF3, MRPL45, BOLA3, ELP2, MRPL11, LGSN, ERCC6L, RPRD1B, BTF3L4, ALG5, KRT72, SELENOK, ZNF98, HSPD1, NSMCE2,
PELO, NEMP2, RAD18, CMC1, DPY30, PFDN1, ETFRF1, HNRNPA2B1, LYPD6B, MTNAP1, NAE1, FBXO25, FANCM, IFNA5, TAMM41, LTF, RCOR1, ARFRP1, IFNA21, RHOA, KDELR2, GABPB1, SPANXA2, ITGB5, RPUSD4,
MAD2L1BP, MRPL27, YPEL5, COX20, TVP23C-CDRT4, MTIF2, SLITRK2, BTBD7, NDUFAF1, DEFB4A, MOB4, MAP1LC3B, MRPL20, TFB1M, ADAR, FEN1, NOP2, CDS2, GTF2IRD2B, ERGIC2, AMY2B, CNOT1, TPRKB, UTP23, AKAP4,
PAK1, CEP126, ATP5PD, ISCA2, SURF6, AIFM1, SUGT1, LSM10, TM2D2, PSMC5, ZNF429, MRPS31, BCS1L, MRPL24, GTF2H2, DDX51, TXNDC9, MRPL55, ALDH9A1, TOMM20, LRRC37A3, NFE2L3, POGLUT2, ZNF705D, PLCB4,
DDX42, GBP5, USP1, ARL4A, ATF2, MRPL23, GTF3C4, FAM133A, SMS, MRPL54, RGPD1, BUD13, NDUFA5, MCPH1, MBD3L3, MRPL39, HSP90B1, UFC1, ALG10B, MAGED4B, MLST8, NARS2, SEC14L2, PPP1CA, MTO1,
CD86, SUCLA2, TUFM, NOC3L, ZNF431, CCDC181, DDX3X, NME1-NME2, CDK2, VPS50, ZCRB1, BKGD, NIBAN1, PLA2G12A, KRTAP19-6, NOA1, YARS2, VBP1, PRKRIP1, ATP5F1C, IMMT, MTFMT, DCTN4, STX5, MAEA,
GOT2, PIK3R4, ERP44, RANBP2, NDUFA1, VPS37A, MRPL32, ANKMY2, NRDC, AARS2, ATL1, ARL1, ACTR3, MRPS18A, RNF123, MT1A, MRPS33, AGTR2, C12orf42, NCKAP1, MRPL16, RAD52, CA5A, IQCB1, NUP35,
VHL, ASXL3, SNX13, ZNF730, MTPAP, ASCC3, PTK2, H2BC26, ICE2, BAG4, ST3GAL6, CDCA5, DHX40, CHD1, ESCO2, MPHOSPH8, ARF3, WDR48, WDR74, NDUFB10, SSBP3, BHMT, LGI1, CYFIP1, MRPL17,
PARL, DDX11, LUC7L2
